Organism: Schizosaccharomyces pombe
Source: PomBase single-locus phenotype annotations

Genes whose perturbation gives this phenotype (10):
- abc3 (multi drug resistance-associated protein abc3): abc3delta (deletion, cell growth assay) PMID:21340088
- atm1 (ABC family Fe transporter Atm1): atm1delta (deletion, cell growth assay) PMID:21340088
- bfr1 (plasma membrane brefeldin A efflux transporter Bfr1): bfr1delta (deletion, cell growth assay) PMID:21340088
- abc4 (vacuolar phytochelatin and glutathione S-conjugate ABC family transmembrane transporter Abc4): abc4delta (deletion, cell growth assay) PMID:21340088
- abc2 (ATP-binding cassette glutathione S-conjugate transporter Abc2): abc2delta (deletion, cell growth assay) PMID:21340088
- mam1 (M-factor transmembrane transporter Mam1): mam1delta (deletion, cell growth assay) PMID:21340088
- hmt1 (vacuolar phytochelatin and glutathione S-conjugate ABC family transmembrane transporter Hmt1): hmt1delta (deletion, cell growth assay) PMID:21340088
- mdl1 (peptide-transporting ATPase): mdl1delta (deletion, cell growth assay) PMID:21340088
- pdr1 (ABC transmembrane transporter Pdr1): pdr1delta (deletion, cell growth assay) PMID:21340088
- abc1 (ABC transmembrane transporter Abc1/Ybt1): abc1delta (deletion, cell growth assay) PMID:21340088

Phenotype: normal growth on oligomycin
A phenotype in which vegetative cell population growth is normal (i.e. indistinguishable from wild type) in a medium containing an oligomycin antibiotic.
Identifier: FYPO:0003850
Synonyms: normal cell population growth in presence of oligomycin; normal cell population growth on oligomycin; normal vegetative cell population growth on oligomycin
Parent terms: is a normal vegetative cell population growth
